Compound: PD150462
Species: Homo sapiens
Database: Probes & Drugs

Targets (4):
- ADRA1A (adrenoceptor alpha 1A): biochemical pActivity 6.05
- ADRA1B (adrenoceptor alpha 1B): biochemical pActivity 6.04
- ADRA1D (adrenoceptor alpha 1D): biochemical pActivity 6.04
- HTR1A (5-hydroxytryptamine receptor 1A): biochemical pActivity 9.4; cellular pActivity 7.82
